Organism: Caenorhabditis elegans
Source: Gene Ontology annotations
Aspect: molecular function
Evidence codes: IBA biological aspect of ancestor; IDA direct assay; IEA electronic annotation

Genes annotated directly (2):
- Y18H1A.11: enables, IEA; IBA
- pcyt-1: enables, IDA PMID:19836342; IEA; IBA

GO term: choline-phosphate cytidylyltransferase activity
Catalysis of the reaction: CTP + choline phosphate = diphosphate + CDP-choline.
Identifier: GO:0004105
Synonyms: CTP:choline-phosphate cytidylyltransferase activity
Parent terms: is a cytidylyltransferase activity
